signal release (GO:0023061)
Drosophila melanogaster, FlyEnrichr library GO Biological Process GeneRIF

Set type: genes linked to the term through PubMed papers that mention both

Genes (14):
- Delta (delta)
- Itpr (Inositol 1,4,5,-trisphosphate receptor)
- Khc-73 (Kinesin heavy chain 73)
- PlexB (Plexin B)
- Cul3 (Cullin 3)
- 192347
- neur (neuralized)
- gcl (germ cell-less)
- Sema2b (Semaphorin 2b)
- mib1 (mind bomb 1)
- hh (hedgehog)
- Adgf-A (Adenosine deaminase-related growth factor A)
- tor (torso)
- N (Notch)
